purine ribonucleotide catabolic process
Macaca mulatta, Gene Ontology annotations

The chemical reactions and pathways resulting in the breakdown of a purine ribonucleotide, a compound consisting of ribonucleoside (a purine base linked to a ribose sugar) esterified with a phosphate group at either the 3' or 5'-hydroxyl group of the sugar.

Identifier: GO:0009154
Synonyms: purine ribonucleotide breakdown; purine ribonucleotide catabolism; purine ribonucleotide degradation
Parent terms: is a purine nucleotide catabolic process; is a purine ribonucleotide metabolic process; is a ribonucleotide catabolic process
Child terms with annotated genes: AMP catabolic process (5); cAMP catabolic process (7); IMP catabolic process (4); ADP catabolic process (39); GMP catabolic process (6); cGMP catabolic process (2); GDP catabolic process (2)
Aspect: biological process
Evidence codes: IBA biological aspect of ancestor; IEA electronic annotation

Genes annotated directly (6):
- ARAP1 (ArfGAP with RhoGAP domain, ankyrin repeat and PH domain 1): involved in, IEA
- HINT1 (histidine triad nucleotide binding protein 1): involved in, IBA; IEA
- NT5C2 (5'-nucleotidase, cytosolic II): involved in, IBA
- NT5DC4 (5'-nucleotidase domain containing 4): involved in, IBA
- PDE2A (phosphodiesterase 2A): involved in, IEA
- PDE2A3: involved in, IEA

Further genes annotated to more specific terms (56):
- A0A1D5R147
- ADA (adenosine deaminase)
- ADPGK (ADP dependent glucokinase)
- AGGF1 (angiogenic factor with G-patch and FHA domains 1)
- ALDOA (aldolase, fructose-bisphosphate A)
- ALDOB (aldolase, fructose-bisphosphate B)
- ALDOC (aldolase, fructose-bisphosphate C)
- AMPD3 (adenosine monophosphate deaminase 3)
- BPGM (bisphosphoglycerate mutase)
- ENO1 (enolase 1)
- ENO2 (enolase 2)
- ENO3 (enolase 3)
- ENO4 (enolase 4)
- ENTPD4 (ectonucleoside triphosphate diphosphohydrolase 4)
- GAPDH (glyceraldehyde-3-phosphate dehydrogenase)
- GAPDHS (glyceraldehyde-3-phosphate dehydrogenase, spermatogenic)
- GCK (glucokinase)
- GDA (guanine deaminase)
- GPI (glucose-6-phosphate isomerase)
- HK1 (hexokinase 1)
- HK2 (hexokinase 2)
- HK3 (hexokinase 3)
- HKDC1 (hexokinase domain containing 1)
- HPRT1 (hypoxanthine phosphoribosyltransferase 1)
- LOC694593 (enolase 1-like)
- LOC696959 (phosphoglycerate mutase 1)
- LOC704249 (phosphoglycerate kinase 1 pseudogene)
- LOC710798 (pyruvate kinase PKM)
- LOC714548 (phosphoglycerate mutase 1-like)
- NT5C (5', 3'-nucleotidase, cytosolic)
- NT5C1A (5'-nucleotidase, cytosolic IA)
- NT5E (5'-nucleotidase ecto)
- NT5M (5',3'-nucleotidase, mitochondrial)
- NUDT18 (nudix hydrolase 18)
- PARP6 (poly(ADP-ribose) polymerase family member 6)
- PDE4A (phosphodiesterase 4A)
- PDE4B (phosphodiesterase 4B)
- PDE4C (phosphodiesterase 4C)
- PDE4D (phosphodiesterase 4D)
- PDE8A (phosphodiesterase 8A)
- PDE8B (phosphodiesterase 8B)
- PDE9A (phosphodiesterase 9A)
- PFKFB2 (6-phosphofructo-2-kinase/fructose-2,6-biphosphatase 2)
- PFKL (phosphofructokinase, liver type)
- PFKM (phosphofructokinase, muscle)
- PFKP (phosphofructokinase, platelet)
- PGAM1 (phosphoglycerate mutase 1)
- PGAM2 (phosphoglycerate mutase 2)
- pgi
- PGK1 (phosphoglycerate kinase 1)
- PGK2 (phosphoglycerate kinase 2)
- PKLR (pyruvate kinase L/R)
- PKM (pyruvate kinase M1/2)
- TPI1 (triosephosphate isomerase 1)
- UCP2 (uncoupling protein 2)
- XDH (xanthine dehydrogenase)
